Organism: Homo sapiens
Source: Enrichr library PFOCR Pathways 2023
Set type: genes read from a pathway figure of a published paper
Resource: https://pfocr.wikipathways.org/

Genes (12):
- CYP2C19 (cytochrome P450 family 2 subfamily C member 19)
- GSTM1 (glutathione S-transferase mu 1)
- GSTM2 (glutathione S-transferase mu 2)
- HSD11B1 (hydroxysteroid 11-beta dehydrogenase 1)
- PARG (poly(ADP-ribose) glycohydrolase)
- PDPK1 (3-phosphoinositide dependent protein kinase 1)
- PLA2G2A (phospholipase A2 group IIA)
- PPARD (peroxisome proliferator activated receptor delta)
- PRDX5 (peroxiredoxin 5)
- RXRA (retinoid X receptor alpha)
- TNF (tumor necrosis factor)
- XDH (xanthine dehydrogenase)

Gene list: PMC7542480 F4
Study: PMC7542480
